Organism: Caenorhabditis elegans
Source: WormEnrichr library GO Cellular Component AutoRIF
Set type: genes linked to the term through PubMed papers that mention both

Genes (53):
- mtm-1 (Phosphatidylinositol-3,5-bisphosphate 3-phosphatase mtm-1)
- vps-41 (Vacuolar protein sorting-associated protein 41 homolog)
- rab-35 (Ras-related protein Rab-35)
- epg-2 (Ectopic P granules protein 2)
- smcr-8 (Guanine nucleotide exchange protein smcr-8)
- atg-2 (Autophagy-related protein 2)
- unc-108 (Ras-related protein Rab-2)
- snx-6 (PX domain-containing protein;Sorting nexin/Vps5-like C-terminal domain-containing protein)
- epg-6 (Ectopic P granules protein 6)
- ced-3 (Cell death protein 3 subunit p17)
- piki-1 (Phosphatidylinositol 3-kinase piki-1)
- mtm-3 (Phosphatidylinositol-3,5-bisphosphate 3-phosphatase MTMR3)
- lgg-2 (Protein lgg;Protein lgg-2)
- rab-7 (Ras-related protein Rab-7a)
- vps-34 (Phosphatidylinositol 3-kinase catalytic subunit type 3)
- ain-1 (ALG-1 INteracting protein)
- ced-6 (Cell death protein 6)
- epg-5 (Ectopic P granules protein 5)
- vps-39 (CNH domain-containing protein;Vacuolar protein sorting-associated protein 39 homolog)
- tbc-10 (Rab-GAP TBC domain-containing protein)
- lmp-1 (LAMP family protein lmp-1)
- daf-2 (Insulin-like receptor subunit beta;Protein kinase domain-containing protein;receptor protein-tyrosine kinase)
- rme-4 (UDENN domain-containing protein)
- ced-1 (Cell death abnormality protein 1)
- ced-2 (Cell death abnormality protein 2;SH3 domain-containing protein)
- egl-1 (Programmed cell death activator egl-1)
- unc-51 (Serine/threonine-protein kinase unc-51)
- ced-10 (Ras-related protein ced-10)
- arl-8 (ADP-ribosylation factor-like protein 8B)
- arf-6 (ADP-ribosylation factor 6)
- spr-4 (Suppressor of presenilin protein 4)
- rab-3 (Ras-related protein Rab-3)
- epg-3 (Ectopic P granules protein 3;Transmembrane protein 49)
- cpl-1 (Cathepsin L-like)
- ced-5 (Dedicator of cytokinesis protein 1)
- epg-8 (MRG domain-containing protein)
- tbc-2 (PH domain-containing protein)
- rab-14 (Ras-related protein Rab-14)
- alfa-1 (ALS/FTD Associated gene homolog)
- ogt-1 (UDP-N-acetylglucosamine--peptide N-acetylglucosaminyltransferase;protein O-GlcNAc transferase)
- rab-5 (small monomeric GTPase)
- dyn-1 (Dynamin)
- bec-1 (Beclin homolog)
- daf-16 (Forkhead box protein O)
- snx-1 (PX domain-containing protein)
- snap-29 (Soluble NSF attachment protein 29)
- ced-12 (Cell death abnormality protein 12)
- lst-4 (PX domain-containing protein;Sorting nexin lst-4)
- ced-7 (ABC transporter ced-7;ABC transporter domain-containing protein)
- atg-18 (Autophagy-related protein 18)
- dnc-1 (Dynactin subunit 1;Dynein associated protein domain-containing protein)
- flcn-1 (Folliculin;Folliculin DENN domain-containing protein;UDENN FLCN/SMCR8-type domain-containing protein)
- lgg-1 (Protein lgg-1)

Set: phagocytic vesicle (GO:0045335)
